GO term: regulation of macrophage migration
Species: Danio rerio
Database: Gene Ontology annotations
Description: Any process that modulates the frequency, rate or extent of macrophage migration.
Identifier: GO:1905521
Parent terms: is a regulation of mononuclear cell migration
Regulates: regulates macrophage migration
Child terms with annotated genes: regulation of macrophage chemotaxis (1); positive regulation of macrophage migration (4)
Aspect: biological process
Evidence codes: IEA electronic annotation; IMP mutant phenotype

Genes annotated directly (7):
- hmox1a (heme oxygenase 1a): acts upstream of or within, IMP PMID:35108124
- bcl6aa (BCL6 transcription repressor aa): acts upstream of or within, IMP PMID:36389136
- mfrp (membrane frizzled-related protein): acts upstream of or within, IMP PMID:34913948
- tlr2 (toll-like receptor 2): acts upstream of or within, IMP PMID:33659250
- ptpn6 (protein tyrosine phosphatase non-receptor type 6): acts upstream of or within, IMP PMID:36645087
- myd88 (MYD88 innate immune signal transduction adaptor): acts upstream of or within, IMP PMID:33659250
- csf1ra (colony stimulating factor 1 receptor, a): involved in, IEA

Further genes annotated to more specific terms (3):
ltb4r2a, asap1b, asap1a
